Organism: Xenopus laevis
Source: Gene Ontology annotations
Aspect: molecular function
Evidence codes: IEA electronic annotation

Genes annotated directly (1):
- slc25a19.L: enables, IEA

GO term: thiamine pyrophosphate transmembrane transporter activity
Enables the transfer of thiamine pyrophosphate a substance from one side of a membrane to the other.
Identifier: GO:0090422
Synonyms: thiamine diphosphate transporter activity
Parent terms: is a thiamine transmembrane transporter activity; is a organophosphate ester transmembrane transporter activity; is a quaternary ammonium group transmembrane transporter activity
